# Wernicke encephalopathy

Organism: Danio rerio
Source: Alliance of Genome Resources disease annotations
Evidence codes: IEA electronic annotation

A brain disease that is characterized by the presence of neurological symptoms of ophthalmoplegia, ataxia, and confusion caused by biochemical lesions of the central nervous system after exhaustion of B-vitamin reserves, in particular thiamine (vitamin B1).

Associated genes (4):
- ptgs2a (prostaglandin-endoperoxide synthase 2a): implicated via orthology, IEA based on Ptgs2 (Rno)
- fosab (Fos proto-oncogene, AP-1 transcription factor subunit b): marker via orthology, IEA based on Fos (Rno)
- ptgs2b (prostaglandin-endoperoxide synthase 2b): implicated via orthology, IEA based on Ptgs2 (Rno)
- fosaa (Fos proto-oncogene, AP-1 transcription factor subunit a): marker via orthology, IEA based on Fos (Rno)

Identifier: DOID:2384
Synonyms: Cerebral Beriberi; Encephalopathy, Wernickes; Gayet Wernicke Encephalopathy; Wernicke's Disease; Wernicke's Encephalopathy; Wernicke's Superior Hemorrhagic Polioencephalitis
Parent terms: is a thiamine deficiency disease; is a Alcohol-Related Disorders; is a Metabolic Brain Diseases
